Organism: Macaca mulatta
Source: Gene Ontology annotations
Aspect: biological process
Evidence codes: IEA electronic annotation

Genes annotated directly (1):
- PPP1R10 (protein phosphatase 1 regulatory subunit 10): involved in, IEA

GO term: negative regulation of mitotic DNA damage checkpoint
Any process that stops, prevents or reduces the frequency, rate or extent of mitotic DNA damage checkpoint.
Identifier: GO:1904290
Synonyms: down regulation of mitotic DNA damage checkpoint; down-regulation of mitotic DNA damage checkpoint; downregulation of mitotic DNA damage checkpoint
Parent terms: is a negative regulation of cell cycle process; is a positive regulation of mitotic cell cycle; is a regulation of mitotic DNA damage checkpoint; is a negative regulation of DNA damage checkpoint
Regulates: negatively regulates mitotic DNA damage checkpoint signaling
